Organism: Mus musculus
Source: Alliance of Genome Resources curated wild-type expression
Aspect: anatomical structure

Genes expressed here (2):
- Calm4 (calmodulin 4): (TS27, immunohistochemistry) PMID:12970338
- Megf9 (multiple EGF-like-domains 9): (TS27, immunohistochemistry) PMID:16981854

Structure: epidermis stratum lucidum
Identifier: EMAPA:35314
Parent terms: part of epidermis
